Structure: MSpapapa
Species: Caenorhabditis elegans
Database: WormBase anatomy annotations
Description: embryonic cell
Identifier: WBbt:0006308
Parent terms: is a embryonic cell

Genes expressed here (2):
- egl-18 (Putative transcription factor egl-18): WBPaper00004833
- elt-6 (Transcription factor elt-6): WBPaper00004833

Genes expressed here: WBPaper00040986 (4):
- R144.3 (C2H2-type domain-containing protein)
- pal-1 (Homeobox protein pal-1)
- ceh-41 (Homeobox domain-containing protein)
- rad-54.L2 (Helicase ARIP4;Helicase ATP-binding domain-containing protein)

Genes expressed here: enriched, WBPaper00061340 (299):
adah-1, adr-2, alkb-8, arch-1, ascc-1, asfl-1, asp-4, atg-4.2, axl-1, B0034.1, B0393.5, bath-23, bath-38, bath-42, btb-13, C01A2.1, C01G10.10, C03D6.9, C05A9.2, C05C8.5, C05D10.4, C06B8.7, C08F1.10, C08F1.6, C13F10.6,
C13F10.7, C14B1.2, C14B9.2, C15B12.8, C16C4.18, C24H12.1, C27C12.4, C28H8.8, C33D9.13, C35D10.6, C39E9.8, C40A11.2, C40A11.4, C40A11.6, C41D11.9, C45B11.6, C47D12.4, C48D1.1, C50B8.4, C54E4.4, cab-1, ccep-97, cdc-14, cdc-26, cdc-48.1,
cdl-1, cec-3, ced-11, ced-8, ceh-6, ceh-60, ces-1, cest-17, clec-187, clec-223, col-99, cpg-1, cpn-1, crld-1, ctf-18, cus-2, cya-1, cyb-1, cyn-13, D1022.4, D2030.11, dcp-66, dex-1, dhhc-1, dhhc-10,
dmd-4, dnj-27, dph-1, ect-2, EEED8.2, efn-4, egl-44, egl-46, elp-1, enee-1, enpl-1, ent-6, ercc-1, erh-2, exc-7, F01F1.15, F07B7.8, F08F8.7, F09G2.2, F14B4.1, F14E5.8, F14H3.4, F14H3.6, F20B10.3, F26E4.7,
F26F4.8, F28B4.4, F31D5.6, F35G2.3, F39B2.3, F40D4.17, F40G9.14, F40G9.15, F40G9.5, F40G9.6, F44B9.5, F46C8.3, F46C8.8, F47E1.4, F48E3.6, F53A2.9, F53B3.3, F57G12.1, F59E12.1, fan-1, fbxb-70, fbxb-77, fbxc-25, fbxc-34, fbxc-51,
fbxl-2, fdgt-2, frm-2, fzr-1, gadr-3, gcna-1, gem-4, gfi-3, gip-2, gld-1, glit-1, glo-4, grl-11, ham-1, hda-2, hil-2, hil-3, his-24, his-3, his-31, his-32, his-5, his-57, his-7, hlh-14,
hlh-2, hlh-6, hmg-1.2, hmgs-1, homt-1, hst-2, idpa-1, ify-1, igcm-3, imp-2, inpp-5K, irld-17, irx-1, K01G5.10, K07B1.7, K10D3.4, K10G6.9, K11G12.6, kal-1, kbp-2, klp-19, knl-2, kpc-1, lam-3, let-391,
lgc-27, lin-17, lon-2, M02B7.7, M106.7, M163.1, madf-6, mnk-1, mps-2, ncam-1, nfki-1, nhr-126, nhr-239, nhr-242, nhr-7, npp-16, npp-2, nrd-1, nspb-9, nspe-2, ntl-2.2, par-3, pdi-1, pdi-6, pha-4,
phaf-1, pif-1, plx-2, psmd-9, ptrg-1, puf-11, pygo-1, R04A9.7, R05D3.8, R05H10.3, R07B1.9, R09D1.12, R166.3, rfc-1, rfc-4, rmh-2, rsa-2, sdz-21, sea-2, secs-1, sel-10, set-1, ska-1, skr-19, skr-20,
skr-21, slx-1, smp-1, smrc-1, smu-1, sop-2, spd-2, spe-26, sph-1, srh-171, sto-1, swsn-7, sys-1, T02E9.5, T04D1.2, T12G3.4, T15H9.5, T16A1.10, T18D3.1, T25E4.2, T28A11.22, T28D9.1, taf-6.1, tbc-13, tbc-20,
tbx-33, thk-1, tmed-13, tmem-184, tpxl-1, trul-1, tsp-13, tsp-16, ttr-54, ugt-57, ugt-61, vab-1, ver-3, W01C8.5, W01G7.4, W06D11.2, W09D6.1, W10D9.1, wapl-1, wdr-48, wip-1, Y104H12D.2, Y17G9B.11, Y32B12B.4, Y37B11A.3,
Y39B6A.37, Y39G10AR.16, Y45G5AM.7, Y46G5A.7, Y46G5A.8, Y47G6A.31, Y47H9C.8, Y50D4A.1, Y51H4A.1, Y51H7C.10, Y64G10A.7, Y71F9AL.12, Y75B8A.28, Y82E9BR.1, Y82E9BR.14, Y9D1A.1, zip-4, ZK1320.7, ZK512.1, ZK829.9, ZK836.3, ZK899.2, ztf-11, ztf-16
